Organism: Homo sapiens
Source: DisGeNET, all sources
Class: Disease or Syndrome

Score 0.3 or more (1):
POMC

Score below 0.1, mostly text-mined (10):
NR3C1, AVPR1B, CRH, GHSR, HSD11B2, PAK3, REN, RNU1-4, SST, SMUG1

Disease: ACTH Syndrome, Ectopic
UMLS: C0001231
